Gene set: MP_THIN_CEREBELLAR_MOLECULAR_LAYER
Species: Mus musculus
Database: MSigDB 2026.2.Mm, Mammalian Phenotype Ontology
Description: reduced width of the outermost layer of the cerebral cortex that contains the parallel fibers of the granule cells, interneurons such as stellate and basket cells, and the dendrites of the underlying Purkinje cells
Exact source: MP:0000890

Members (31):
- Aff1 (AF4/FMR2 family, member 1)
- Afg3l2 (AFG3-like AAA ATPase 2)
- Agtpbp1 (ATP/GTP binding protein 1)
- Ank3 (ankyrin 3, epithelial)
- Atm (ataxia telangiectasia mutated)
- Atp2b2 (ATPase, Ca++ transporting, plasma membrane 2)
- Bmi1 (Bmi1 proto-oncogene, polycomb ring finger)
- Cacna1a (calcium channel, voltage-dependent, P/Q type, alpha 1A subunit)
- Cacna1g (calcium channel, voltage-dependent, T type, alpha 1G subunit)
- Cend1 (cell cycle exit and neuronal differentiation 1)
- Foxp2 (forkhead box P2)
- Grid2 (glutamate receptor, ionotropic, delta 2)
- Grin2c (glutamate receptor, ionotropic, NMDA2C (epsilon 3))
- Ip6k3 (inositol hexaphosphate kinase 3)
- Klhl1 (kelch-like 1)
- Map1a (microtubule-associated protein 1 A)
- Mapk8ip2 (mitogen-activated protein kinase 8 interacting protein 2)
- Mast1 (microtubule associated serine/threonine kinase 1)
- Neurod4 (neurogenic differentiation 4)
- Phyhipl (phytanoyl-CoA hydroxylase interacting protein-like)
- Pianp (PILR alpha associated neural protein)
- Pou1f1 (POU domain, class 1, transcription factor 1)
- Prnp (prion protein)
- Rogdi (rogdi homolog)
- Rora (RAR-related orphan receptor alpha)
- Skor2 (SKI family transcriptional corepressor 2)
- Slc25a46 (solute carrier family 25, member 46)
- Sptbn2 (spectrin beta, non-erythrocytic 2)
- Thrb (thyroid hormone receptor beta)
- Tubb4a (tubulin, beta 4A class IVA)
- Wwox (WW domain-containing oxidoreductase)
